Relations of Homo sapiens TAF12 in curated interaction databases, through Pathway Commons

TAF12 interacts with AK6 (HPRD) [PMID 9674425, 11406595, 11564863, 12601814]; ATF7 (BIND/BioGRID/HPRD) [PMID 15735663]; ATL3 (BioGRID) [PMID 35271311]; ATXN7 (IntAct/BioGRID) [PMID 15932940, 16494529, 24981860, 33961781, 35271311]; ATXN7L1 (BioGRID) [PMID 33961781]; ATXN7L2 (BioGRID) [PMID 33961781]; ATXN7L3 (IntAct/BioGRID) [PMID 24981860, 26186194, 27601583, 28514442, 33961781]; BRD2 (BioGRID) [PMID 31753913]; BRD4 (BioGRID) [PMID 32416067]; CDKN2AIPNL (IntAct/BioGRID) [PMID 26496610]; CEP43 (IntAct/BioGRID) [PMID 26638075]; CLIC6 (IntAct) [PMID 35914814]; CPSF1 (BioGRID/HPRD) [PMID 9311784]; DSCC1 (BioGRID) [PMID 33961781]; ELAVL1 (BioGRID) [PMID 19322201]; ELF1 (IntAct/BioGRID) [PMID 35140242]; ELF2 (IntAct/BioGRID) [PMID 35140242]; ELF4 (IntAct/BioGRID) [PMID 35140242]; ENY2 (BioGRID) [PMID 24981860]; ERCC1 (BioGRID) [PMID 22323595]; ESR2 (BioGRID) [PMID 29509190]; H3-4 (BioGRID) [PMID 17884155, 20850016]; H4C1 (DIP/BioGRID) [PMID 8598932, 30804502]; H4C11 (DIP/BioGRID) [PMID 8598932, 30804502]; H4C12 (DIP/BioGRID) [PMID 8598932, 30804502].
TAF12 interacts with H4C13 (DIP/BioGRID) [PMID 8598932, 30804502]; H4C14 (DIP/BioGRID) [PMID 8598932, 30804502]; H4C15 (DIP/BioGRID) [PMID 8598932, 30804502]; H4C16 (DIP/BioGRID) [PMID 8598932, 30804502]; H4C2 (DIP/BioGRID) [PMID 8598932, 30804502]; H4C3 (DIP/BioGRID) [PMID 8598932, 30804502]; H4C4 (DIP/BioGRID) [PMID 8598932, 30804502]; H4C5 (DIP/BioGRID) [PMID 8598932, 30804502]; H4C6 (DIP/BioGRID) [PMID 8598932, 30804502]; H4C8 (DIP/BioGRID) [PMID 8598932, 30804502]; H4C9 (DIP/BioGRID) [PMID 8598932, 30804502]; HBA1 (BioGRID) [PMID 33961781]; HBA2 (BioGRID) [PMID 33961781]; HBB (BioGRID) [PMID 33961781]; HDLBP (BioGRID) [PMID 36244648]; KAT2A (BioGRID/HPRD) [PMID 11406595, 24981860, 33961781, 35271311]; KAT2B (IntAct/BioGRID/HPRD) [PMID 9674425, 11564863, 12601814, 24981860, 33961781, 35271311]; KIF21B (IntAct/BioGRID) [PMID 26496610]; KIF22 (IntAct/BioGRID) [PMID 26496610]; KLF15 (IntAct/BioGRID) [PMID 35140242]; KLF6 (IntAct/BioGRID) [PMID 35140242]; KLF8 (IntAct/BioGRID) [PMID 35140242]; KPNA1 (BioGRID) [PMID 33961781]; LATS1 (BioGRID) [PMID 35941108]; LHX2 (IntAct/BioGRID) [PMID 35140242].
TAF12 interacts with MAGEA9 (BioGRID) [PMID 33961781]; MAGEA9B (BioGRID) [PMID 33961781]; MON2 (BioGRID) [PMID 35271311]; MYC (IntAct/DIP/BioGRID) [PMID 12660246, 30415952, 35140242]; MYOD1 (IntAct/BioGRID) [PMID 35140242]; NFIX (IntAct/BioGRID) [PMID 35140242]; NFYA (BioGRID) [PMID 11689552]; NFYB (BioGRID) [PMID 11689552]; NFYC (BioGRID) [PMID 11689552]; NPC1 (BioGRID) [PMID 35271311]; NRBF2 (BioGRID) [PMID 35271311]; NSD2 (BioGRID) [PMID 35271311]; OVOL2 (BioGRID) [PMID 35896951]; PCDH20 (BioGRID) [PMID 33961781]; PNKD (IntAct/BioGRID) [PMID 26186194, 28514442]; PRKAR2B (IntAct/BioGRID) [PMID 25416956, 32296183]; RAB5A (IntAct/BioGRID) [PMID 26496610]; RAF1 (BioGRID) [PMID 36244648]; RFC4 (IntAct/BioGRID) [PMID 28514442, 33961781]; SF3B3 (BioGRID/HPRD) [PMID 11406595, 11564863, 12601814, 35271311]; SF3B5 (BioGRID) [PMID 35271311]; SGF29 (IntAct/BioGRID) [PMID 20850016, 24981860, 26186194, 28514442, 33961781, 35271311]; SMAD5 (BioGRID) [PMID 27703004]; SNW1 (IntAct) [PMID 20467437]; SPATA25 (BioGRID) [PMID 33961781].
TAF12 interacts with SUPT20H (BioGRID) [PMID 24981860, 33961781, 35271311]; SUPT3H (BioGRID/HPRD) [PMID 9674425, 11406595, 11564863, 12601814, 18838386, 24981860 and 2 more]; SUPT7L (BioGRID/HPRD) [PMID 11564863, 24981860, 33961781, 35271311]; TADA1 (IntAct/BioGRID/HPRD) [PMID 11564863, 24981860, 26186194, 28514442, 33961781, 35271311]; TADA2A (HPRD) [PMID 9674425]; TADA2B (IntAct/BioGRID) [PMID 24981860, 26186194, 28514442, 33961781, 35271311]; TADA3 (IntAct/BioGRID/HPRD) [PMID 9674425, 11406595, 11564863, 24981860, 26186194, 28514442 and 2 more]; TAF1 (BioGRID/HPRD) [PMID 11564863, 14580349, 31753913, 33961781]; TAF10 (IntAct/DIP/BioGRID/HPRD) [PMID 7729427, 9603525, 9674425, 11406595, 11438666, 11564863 and 7 more]; TAF11 (DIP/BioGRID) [PMID 7729427, 29111974, 33961781]; TAF13 (BioGRID/HPRD) [PMID 11438666, 33961781]; TAF15 (HPRD) [PMID 8663456]; TAF1A (BioGRID) [PMID 17268553]; TAF1C (IntAct/BioGRID/HPRD) [PMID 17268553]; TAF2 (BioGRID/HPRD) [PMID 11406595, 11564863, 12601814, 14580349, 33961781]; TAF3 (BioGRID/HPRD) [PMID 11438666, 33961781]; TAF4 (BIND/IntAct/DIP/BioGRID/HPRD) [PMID 9603525, 10594036, 11406595, 11564863, 11564872, 12237304 and 5 more]; TAF4B (BIND/BioGRID) [PMID 15601843, 33961781]; TAF5 (IntAct/DIP/BioGRID/HPRD) [PMID 9045704, 9603525, 11406595, 11564863, 12601814, 23292512 and 2 more]; TAF5L (BioGRID/HPRD) [PMID 9674425, 11406595, 11564863, 12601814, 24981860, 33961781 and 1 more]; TAF6 (IntAct/DIP/BioGRID/HPRD) [PMID 9133630, 9603525, 11406595, 11564863, 12601814, 14580349 and 3 more]; TAF6L (IntAct/BioGRID/HPRD) [PMID 9674425, 11406595, 11564863, 12601814, 24981860, 28514442 and 2 more]; TAF7 (IntAct/BioGRID/HPRD) [PMID 9603525, 11438666, 11564863, 14580349, 29111974, 33961781]; TAF7L (IntAct/BioGRID) [PMID 28514442, 33961781]; TAF8 (IntAct/DIP/BioGRID/HPRD) [PMID 14580349, 23292512, 26186194, 28514442, 33961781].
TAF12 interacts with TAF9 (IntAct/DIP/BioGRID/HPRD) [PMID 9674425, 11406595, 11564863, 12601814, 23292512, 24981860 and 2 more]; TAF9B (BioGRID) [PMID 24981860, 33961781, 35271311]; TBP (IntAct/DIP/BioGRID/HPRD) [PMID 7729427, 8663456, 9603525, 9674425, 11438666, 11564863 and 6 more]; TRRAP (BioGRID/HPRD) [PMID 11406595, 11564863, 12601814, 24981860, 33961781, 35271311]; TSNAX (IntAct/BioGRID) [PMID 26496610]; UBE2I (BioGRID) [PMID 15637059]; USP22 (BioGRID) [PMID 24981860, 33961781]; VASN (IntAct/BioGRID) [PMID 28514442, 33961781]; XPO1 (BioGRID) [PMID 26673895]; ZCCHC10 (BioGRID) [PMID 33961781]; ZDBF2 (BioGRID) [PMID 35271311]; ZRANB1 (BioGRID) [PMID 35944360]; ZWINT (IntAct/BioGRID) [PMID 26496610].
TAF12 is affected by zinc atom (IntAct) [PMID 9603525, 10373431, 10591645, 11406595, 11564863, 14681455 and 12 more].
TAF12 is in a complex with ADA (CORUM) [PMID 26468280]; ATF7 (CORUM) [PMID 15735663]; ATXN7 (IntAct/CORUM) [PMID 9603525, 10373431, 10591645, 11406595, 11564863, 12601814 and 15 more]; ATXN7L1 (CORUM) [PMID 26468280]; ATXN7L2 (CORUM) [PMID 26468280]; ATXN7L3 (IntAct/CORUM) [PMID 9603525, 10373431, 10591645, 11406595, 11564863, 14681455 and 14 more]; CHD3 (CORUM) [PMID 12453419]; CPSF2 (CORUM) [PMID 12453419]; EFTUD2 (CORUM) [PMID 12453419]; ENY2 (IntAct/CORUM) [PMID 9603525, 10373431, 10591645, 11406595, 11564863, 14681455 and 13 more]; GTF2A1 (CORUM) [PMID 2247058]; GTF2A2 (CORUM) [PMID 2247058]; GTF2B (CORUM) [PMID 2247058]; HDAC1 (CORUM) [PMID 12453419]; HDAC2 (CORUM) [PMID 12453419]; KAT2A (IntAct/CORUM) [PMID 9603525, 10373431, 10591645, 11406595, 11564863, 12601814 and 16 more]; KAT2B (IntAct/CORUM) [PMID 9674425, 9880483, 9885574, 10637607, 11564863, 14681455 and 13 more]; KDM1A (CORUM) [PMID 12453419]; KMT2A (CORUM) [PMID 12453419]; MBD3 (CORUM) [PMID 12453419]; MTA2 (CORUM) [PMID 12453419]; RAN (CORUM) [PMID 12453419]; RBBP4 (CORUM) [PMID 12453419]; RBBP5 (CORUM) [PMID 12453419]; RBBP7 (CORUM) [PMID 12453419].
TAF12 is in a complex with SAP130 (CORUM) [PMID 18838386]; SAP18 (CORUM) [PMID 12453419]; SAP30 (CORUM) [PMID 12453419]; SF3B3 (IntAct/CORUM) [PMID 9603525, 10373431, 10591645, 11564863, 12601814, 14681455 and 13 more]; SF3B5 (IntAct) [PMID 11564863, 14681455, 15115762, 18206972, 18250150, 18936164 and 8 more]; SGF29 (IntAct/CORUM) [PMID 11564863, 14681455, 15115762, 18206972, 18250150, 18838386 and 10 more]; SIN3A (CORUM) [PMID 12453419]; SMARCA2 (CORUM) [PMID 12453419]; SMARCA5 (CORUM) [PMID 12453419]; SMARCB1 (CORUM) [PMID 12453419]; SMARCC1 (CORUM) [PMID 12453419]; SMARCC2 (CORUM) [PMID 12453419]; SUPT20H (IntAct/CORUM) [PMID 11564863, 14681455, 15115762, 18206972, 18250150, 18838386 and 10 more]; SUPT3H (IntAct/CORUM) [PMID 9603525, 9674425, 9880483, 9885574, 10373431, 10591645 and 21 more]; SUPT7L (IntAct/CORUM) [PMID 11564863, 14681455, 15115762, 18206972, 18250150, 18838386 and 10 more]; SYMPK (CORUM) [PMID 12453419]; TADA1 (IntAct/CORUM) [PMID 11564863, 14681455, 15115762, 18206972, 18250150, 18838386 and 9 more]; TADA2A (IntAct/CORUM) [PMID 9674425, 9880483, 9885574, 10637607, 14681455, 17694077]; TADA2B (IntAct/CORUM) [PMID 11564863, 14681455, 15115762, 18206972, 18250150, 18838386 and 10 more]; TADA3 (IntAct/CORUM) [PMID 9603525, 9674425, 9880483, 9885574, 10373431, 10591645 and 21 more]; TAF1 (IntAct/CORUM) [PMID 2247058, 7729427, 8663456, 8858156, 8890175, 9045704 and 15 more]; TAF10 (IntAct/CORUM) [PMID 2247058, 7729427, 8663456, 8858156, 8890175, 9603525 and 35 more]; TAF11 (IntAct/CORUM) [PMID 2247058, 7729427, 8663456, 8858156, 8890175, 9045704 and 14 more]; TAF13 (IntAct/CORUM) [PMID 2247058, 7729427, 8858156, 8890175, 9603525, 9695952 and 11 more]; TAF15 (CORUM) [PMID 8890175].
TAF12 is in a complex with TAF2 (IntAct/CORUM) [PMID 2247058, 9603525, 9695952, 10373431, 10591645, 11406595 and 15 more]; TAF3 (IntAct/CORUM) [PMID 2247058, 9695952, 12237304, 14681455, 16531235, 19308322 and 5 more]; TAF4 (IntAct/CORUM) [PMID 2247058, 7729427, 8663456, 8858156, 8890175, 9603525 and 19 more]; TAF4B (IntAct/CORUM) [PMID 8858156, 9695952, 12237304, 14681455, 16531235, 19308322 and 5 more]; TAF5 (IntAct/CORUM) [PMID 2247058, 7729427, 8663456, 8858156, 8890175, 9045704 and 20 more]; TAF5L (IntAct/CORUM) [PMID 9603525, 9674425, 9880483, 9885574, 10373431, 10591645 and 21 more]; TAF6 (IntAct/CORUM) [PMID 2247058, 7729427, 8663456, 8858156, 8890175, 9603525 and 20 more]; TAF6L (IntAct/CORUM) [PMID 9603525, 9674425, 9880483, 9885574, 10373431, 10591645 and 20 more]; TAF7 (IntAct/CORUM) [PMID 2247058, 7729427, 8663456, 8858156, 8890175, 9603525 and 18 more]; TAF8 (IntAct) [PMID 9695952, 12237304, 14681455, 16531235, 19308322, 23292512 and 4 more]; TAF9 (IntAct/CORUM) [PMID 2247058, 7729427, 8663456, 8858156, 8890175, 9603525 and 37 more]; TAF9B (CORUM) [PMID 15899866, 26468280]; TBP (IntAct/CORUM) [PMID 2247058, 7729427, 8663456, 8858156, 8890175, 9045704 and 15 more]; TRRAP (IntAct/CORUM) [PMID 9603525, 9674425, 9880483, 9885574, 10373431, 10591645 and 21 more]; USP22 (IntAct/CORUM) [PMID 9603525, 10373431, 10591645, 11406595, 11564863, 14681455 and 14 more]; WDR5 (CORUM) [PMID 12453419].